# Thyroid Carcinoma

Organism: Homo sapiens
Source: Enrichr library GeDiPNet 2023
Set type: genes associated with a disease
Resource: http://gedipnet.bicnirrh.res.in/

Genes (90):
- EPB41L4A (erythrocyte membrane protein band 4.1 like 4A)
- NKX2-1 (NK2 homeobox 1)
- ERC1 (ELKS/RAB6-interacting/CAST family member 1)
- PCM1 (pericentriolar material 1)
- TFG (trafficking from ER to golgi regulator)
- TG (thyroglobulin)
- NCOA4 (nuclear receptor coactivator 4)
- TSHR (thyroid stimulating hormone receptor)
- KEAP1 (kelch like ECH associated protein 1)
- CSF2 (colony stimulating factor 2)
- PAX8 (paired box 8)
- MINPP1 (multiple inositol-polyphosphate phosphatase 1)
- LRRC34 (leucine rich repeat containing 34)
- TERT (telomerase reverse transcriptase)
- RXRA (retinoid X receptor alpha)
- TP53 (tumor protein p53)
- WRN (WRN RecQ like helicase)
- BRAF (B-Raf proto-oncogene, serine/threonine kinase)
- RASGRP1 (RAS guanyl releasing protein 1)
- DIRC3 (disrupted in renal carcinoma 3)
- BMPR1A (bone morphogenetic protein receptor type 1A)
- SLC26A4 (solute carrier family 26 member 4)
- CCDC6 (coiled-coil domain containing 6)
- CDH1 (cadherin 1)
- HIF1A (hypoxia inducible factor 1 subunit alpha)
- PRDM2 (PR/SET domain 2)
- CXCL10 (C-X-C motif chemokine ligand 10)
- HRAS (HRas proto-oncogene, GTPase)
- EPOR (erythropoietin receptor)
- CDKN1B (cyclin dependent kinase inhibitor 1B)
- CCND1 (cyclin D1)
- LPAR4 (lysophosphatidic acid receptor 4)
- IL6 (interleukin 6)
- FAS (Fas cell surface death receptor)
- DICER1 (dicer 1, ribonuclease III)
- ETV6 (ETS variant transcription factor 6)
- PTGES2 (prostaglandin E synthase 2)
- GAS8-AS1 (GAS8 antisense RNA 1)
- PTEN (phosphatase and tensin homolog)
- ALK (ALK receptor tyrosine kinase)
- SMAD3 (SMAD family member 3)
- TPM3 (tropomyosin 3)
- BRD4 (bromodomain containing 4)
- MTOR (mechanistic target of rapamycin kinase)
- PPARG (peroxisome proliferator activated receptor gamma)
- CHEK2 (checkpoint kinase 2)
- TRIM24 (tripartite motif containing 24)
- RAP1GAP (RAP1 GTPase activating protein)
- LINC02454 (long independently transcribed non-coding RNA 2454)
- PRKAR1A (protein kinase cAMP-dependent type I regulatory subunit alpha)
- TCF7L1 (transcription factor 7 like 1)
- HPGD (15-hydroxyprostaglandin dehydrogenase)
- CXCL8 (C-X-C motif chemokine ligand 8)
- IL1B (interleukin 1 beta)
- TPR (translocated promoter region, nuclear basket protein)
- GOLGA5 (golgin A5)
- EPO (erythropoietin)
- CDC73 (cell division cycle 73)
- SLC5A5 (solute carrier family 5 member 5)
- ATM (ATM serine/threonine kinase)
- NRAS (NRAS proto-oncogene, GTPase)
- RET (ret proto-oncogene)
- PRKCD (protein kinase C delta)
- KCNJ10 (potassium inwardly rectifying channel subfamily J member 10)
- MSH6 (mutS homolog 6)
- TRIM27 (tripartite motif containing 27)
- CCL2 (C-C motif chemokine ligand 2)
- PTGS2 (prostaglandin-endoperoxide synthase 2)
- VAV3 (vav guanine nucleotide exchange factor 3)
- NTRK3 (neurotrophic receptor tyrosine kinase 3)
- NDUFA13 (NADH:ubiquinone oxidoreductase subunit A13)
- FASLG (Fas ligand)
- KRAS (KRas proto-oncogene, GTPase)
- TNF (tumor necrosis factor)
- FOXI1 (forkhead box I1)
- PTCSC2 (papillary thyroid carcinoma susceptibility candidate 2)
- PDGFA (platelet derived growth factor subunit A)
- HABP2 (hyaluronan binding protein 2)
- PCNX2 (pecanex 2)
- ENPP2 (ectonucleotide pyrophosphatase/phosphodiesterase 2)
- PIK3CA (phosphatidylinositol-4,5-bisphosphate 3-kinase catalytic subunit alpha)
- GREM1 (gremlin 1, DAN family BMP antagonist)
- EIF1AX (eukaryotic translation initiation factor 1A X-linked)
- FOXE1 (forkhead box E1)
- NRG1 (neuregulin 1)
- NTRK1 (neurotrophic receptor tyrosine kinase 1)
- TSC2 (TSC complex subunit 2)
- TRIM33 (tripartite motif containing 33)
- IFNA2 (interferon alpha 2)
- CASP10 (caspase 10)
